ZNF827 (zinc finger protein 827)
Homo sapiens, DoRothEA, low-confidence levels D and E

Confidence scale: A (highest, curated) to E (lowest, predicted from motifs or co-expression)

Confidence E, positive mode of regulation (255):
ACSF2, CASZ1, STRBP, DZIP3, SRGAP3, MYO9A, BCAS4, MTMR11, USP28, PPM1H, TCTN1, PFKM, DOP1A, SCAI, GSAP, DLG3, MYO5C, RERE, DOCK7, DNMT3A, SALL2, SMARCA2, RBFOX2, SEPTIN6, FOXP2,
PCDHGB3, ORC4, N4BP2, CXXC4, RAVER2, NAA40, DENND2B, CCDC8, ABI2, ITGA3, AFF3, CRMP1, LMLN, CNNM3, USP19, RALGPS1, NBPF12, TMEM8B, MARCHF8, CACNB4, SLC25A12, PTPRJ, IVD, ZSWIM5, MPHOSPH9,
EPM2AIP1, ZNF793, KLF12, NINL, TNRC6A, PTPN4, GGA2, GPLD1, WDR17, DNAAF9, STK33, CBFA2T2, GNG7, TTC8, ACP6, KLHL3, ZNF334, PGR, ZNF382, SSPN, TMED4, PCED1B, TUB, NME5, TRAF5,
PHKB, LCLAT1, TMEM25, KANK1, ARID1B, ZNF70, SHANK2, VWA8, TBC1D4, CLASP1, RNF207, ANKRD26, RPRD2, APOBEC3F, CCDC136, FBXL22, CTPS2, PPP1R9A, NEK9, ZMAT1, SUFU, NUMA1, TET1, MLLT3, SMIM8,
EPG5, ARHGEF9, CYFIP2, HLTF, PEX11A, SAMD12, IFT140, GNB5, COL4A5, TP53BP1, RPS6KA6, NHLRC3, TLK1, DCBLD2, MICAL3, FAM168A, MAGEE1, NLRC3, PATZ1, PXMP4, AGL, MPV17L, PLEKHA5, CHAD, MAGED2,
CYB5R5, LRP5, CPLANE1, LDLRAD4, MEGF8, ASB16, ZNF236, ZNF532, SCRN1, BHLHE41, VPS45, VANGL2, ANKMY2, ZNF846, ATP7B, DUSP19, FAM78B, SYNE1, CAPS2, ATF7IP, CHD6, VPS13C, LRP6, CAND2, BCL9,
LRBA, PTGFRN, EFCAB12, NCOA2, NR3C2, L2HGDH, PSMA7, ZSCAN30, IRAK1BP1, LONP2, GARNL3, SOBP, ZMYM3, STOX2, SYNJ2BP, FAN1, ATXN1, ZNF711, DAG1, NAPEPLD, TFDP2, HEATR6, KBTBD4, GOLGA8R, LURAP1,
NREP, ZC3H12B, EXD2, TNRC18, TNRC6B, KLC4, COL16A1, PRR12, SEMA4G, NIPAL3, SARM1, CC2D2A, TAOK3, PREPL, TTI1, CFAP418, CDKL5, RABGAP1, RAD50, PBX1, CCDC88A, TTC28, ZNF821, MEIS2, AGO1,
ZNF462, PATJ, TMEM164, CLTB, EVC, ZNF618, COL9A2, RIC3, ARHGEF10L, SCPEP1, CARF, EIF1, NFIX, POMP, RCAN3, BBX, PRRT2, HCN3, TRAPPC9, RABGAP1L, TRIM66, TMEM135, CD47, GGT7, SIDT1,
SLC2A11, GOLGA6L7, VPS13A, L3MBTL1, RCOR3, CDON, ABCA2, WDR31, BMF, AGBL2, ERLIN2, INTS3, NBEA, MAP4K2, WDR35, SLC45A3, TSPOAP1, MTA3, TMBIM1, COL4A4, BCL7A, DROSHA, KAT6B, RRP9, ADGRA3,
RAB26, AKAP9, MSI2, CCDC191, ASTN2
